Organism: Homo sapiens
Source: ChEA3 tissue library, adipose
Content: genes co-expressed with the factor in samples of this tissue

Co-expressed genes (300):
MTERF1, TTC21B, ZNF626, ZNF773, MCPH1, ZNF555, WRN, ZNF701, ZNF674, ZNF595, ZNF808, EDRF1, ZNF141, ZNF649, ZCCHC7, SMIM8, GPATCH2L, DUSP19, IFT38, GANC, ZNF614, ZNF876P, ZNF543, ZNF714, ZMYM4,
ZNF606, NMNAT1, ZNF605, ZNF283, LRP2BP, PUS7L, ANKRD26, TMEM161B, ZNF573, CYP20A1, ZNF468, MTAP, ZNF708, ZNF765, DNAL1, SRFBP1, PHF20L1, METTL15, ZNF470, ZNF583, AVL9, ZNF549, ZNF780A, ZNF816, ZNF525,
TET1, ZNF891, TTC5, TOGARAM1, ALG10, ZNF675, RNF168, KIF27, MGA, MED6, ZNF544, LIN54, CCDC32, ZNF486, KIAA0586, ERCC6L2, HDX, RRP15, ZNF567, ZBTB35, ZNF529, ZNF321P, ZNF19, PRTG, TMF1,
ANKRD20A3P, FBXO24, ZNF154, AK9, POLK, ZNF791, LCORL, NAALADL2, ZNF615, DLEU1, ZNF140, XYLB, ZNF737, SUGT1, CEP152, MTPAP, ZNF490, LONP2, PSPC1, ZNF780B, ZNF81, MFAP3, SRGAP3, ZNF273, RP11-849H4.2,
EML6, USP45, THAP6, TRIP11, NOL10, DHX57, DNAH14, ZNF200, ZNF611, MEIOC, TAOK1, NSUN3, RIC1, PRPF18, RXYLT1, TRMT9B, BMS1P1, TMEM33, DNAI4, ZNF417, TIMM23B, ZNF225, PPM1D, ANKRD20A19P, ZNF28,
RP11-177B4.1, ZNF17, USP6NL, LINC00680, UBE3A, STXBP4, ZSCAN5A, ZNF699, AC002429.5, CCDC148, DNM1P51, CCDC90B, GOLM2, CCNT1, ZC3H6, PXYLP1, ORC3, PALB2, RP11-1277A3.2, TTC39B, REST, SBF2, ZNF625, GUSBP2, ZNF587B,
CUL5, BRWD1, EPC1, RAD9B, TMEM260, AC156455.2, RP11-308D16.2, ZNF484, METTL16, NBPF1, CLPX, HOOK3, BDP1, MPHOSPH9, LRRC58, ZNF585B, METTL21EP, FRG1HP, ZNF772, ARK2N, IPO5P1, ZNF426, ZNF562, AQR, SPPL2A,
ZNF134, MTO1, TPTE2P2, ZNF197, TRMT5, LRRC37A3, MTRF1L, ZNF586, AFG2A, ABRAXAS1, DMXL1, TYW5, LCOR, WHAMMP3, FBXL13, ZNF564, FRRS1L, SPOPL, RP11-1023L17.1, POLR1HASP, RAB3IP, PRELID2, ARHGEF38, RP11-15B24.5, LRIG2,
KLHL42, SLFN12, NFATC3, HMBOX1, TTF2, SBNO1, ZNF766, DHX29, THAP9, EIF4E, ZNF280D, FER1L5, FBXO22, PTCD2, DZIP3, OPRD1, MDM2, USP3, SLC30A4, NVL, N4BP2, ZNF260, CDC40, INSL6, PCDHGA6,
ZNF644, ZNF462, TAB3, PARGP1, CEP97, NPAT, LRRC74B, RPL23AP82, ZNF557, EAF1, MIA3, HSD17B2, THUMPD3, TOR1AIP2, MRPS17P1, BRI3BP, XPNPEP3, ZNF41, SYNJ2BP, TULP4, ZRANB1, ZNF256, SENP8, SCAI, IQANK1,
BMS1, ZNF347, ZNF623, MAGI2, DPH6, C3orf38, DET1, UHRF2P1, TMEM106B, ZNF394, SRARP, CSNK1G1, CACNB2, TPH1, TP53TG3D, ZNF782, CCDC91, ZNF639, WDR12, SATB2, RP11-33B1.1, CEP128, KDM5A, RP11-10O17.1, RP11-586D19.1,
TUNAR, TAF2, PPIP5K2, ZNF616, LARP1B, ATP6V0A2, RP11-174O3.3, FAM149B1, RP11-551L14.4, USP33, MAP3K13, LRRC37B, SDCCAG8, KPNA6, CEP350, VPS50, SMAD2, ZNF776, TTC6, TEX9, FBXL20, SLC25A51, BEND3P1, MCM9, RNF2

Transcription factor: ZNF790 (zinc finger protein 790)
